Organism: Drosophila melanogaster
Source: Gene Ontology annotations
Aspect: molecular function
Evidence codes: IEA electronic annotation; ISS sequence or structural similarity; NAS non-traceable author statement

Genes annotated directly (2):
- Tcs3 (Threonyl-carbamoyl synthesis 3): enables, IEA; ISS PMID:25629598
- Tcs4 (Threonyl-carbamoyl synthesis 4): enables, IEA; ISS PMID:25629598

Complexes and other annotated entities (1):
- KEOPS tRNA N6-adenosine threonylcarbamoyltransferase complex: enables, NAS PMID:34614169

GO term: tRNA N(6)-L-threonylcarbamoyladenine synthase activity
Catalysis of the reaction: L-threonylcarbamoyladenylate + adenine(37) in tRNA = AMP + N(6)-L-threonylcarbamoyladenine(37) in tRNA.
Identifier: GO:0061711
Synonyms: N(6)-L-threonylcarbamoyladenine synthase activity; t6A synthase activity
Parent terms: is a acyltransferase activity, transferring groups other than amino-acyl groups; is a catalytic activity, acting on a tRNA
